HDAC5
Homo sapiens, Harmonizome dataset Pathway Commons Protein-Protein Interactions

histone deacetylase 5. Histones play a critical role in transcriptional regulation, cell cycle progression, and developmental events. Histone acetylation/deacetylation alters chromosome structure and affects transcription factor access to DNA. The protein encoded by this gene belongs to the class II histone deacetylase/acuc/apha family. It possesses histone deacetylase activity and represses transcription when tethered to a promoter. It coimmunoprecipitates only with HDAC3 family member and might form multicomplex proteins. It also interacts with myocyte enhancer factor-2 (MEF2) proteins, resulting in repression of MEF2-dependent genes. This gene is thought to be associated with colon cancer. Two transcript variants encoding different isoforms have been found for this gene. [provided by RefSeq, Jul 2008] (NCBI Entrez Gene Database, 10014)

Link: http://www.ncbi.nlm.nih.gov/gene/10014
Set type: interacting protein
Association: protein-protein associations from low-throughput or high-throughput protein-protein interaction data
Measurement: association by data aggregation

Genes (533):
PSMD2, KIF1C, EXO1, PGK1, RPL10A, HNRNPF, TCP1, CANX, SMAD3, RASAL2, NADK, KDM5B, TRAP1, IMPDH2, CDC5L, ATP1A1, MAP3K2, PPP2R5D, RTKN, SAMD4A, LSM1, IRS2, PSMD3, ATF3, ZCCHC8,
BLTP3B, NELFB, SF3B1, BRAF, CLASP2, RAD50, RANGAP1, CCT8, HR, H2AC20, CSNK2A1, WNK1, NFS1, ZBTB16, HNRNPH2, YWHAH, TUBA1A, H4C6, MAPK8IP3, PRMT5, MEF2D, P4HB, RPL7, YWHAB, PPP2R2D,
RPLP0, PPP2R1A, HNRNPA2B1, CYFIP2, LGALS3BP, GANAB, SHKBP1, MTREX, COPB2, SH3RF3, CAMK2A, CEP250, CIITA, SUV39H1, LIMA1, HDAC9, IGF2BP1, R3HDM2, MYH9, NONO, USP8, TRIM28, RBM39, DHX9, ACAT1,
TUFM, TUBB4B, MDH2, EBF1, QARS, PPARGC1A, SRGAP2, HNRNPA1, PGAM5, RPS4X, NFKB1, AGAP3, TBC1D22B, SAE1, TPI1, IDI2, EIF3C, NUP62, BRMS1, IKZF4, NUMA1, GNB1, PPP1CA, H2BC12, SMAD7,
TNFRSF8, CYLD, CDC25C, SHMT2, PI4KB, APLP2, HNRNPR, PKN2, ILF3, EIF3B, PPM1H, GPS2, SLC2A4RG, NAV1, MEF2A, MTMR12, CEP170, KSR1, ZMYND8, PTPN13, PRKDC, OAT, DDX20, CRTC2, PRDX6,
TBX3, ILF2, CDK18, PLEKHA7, H3-4, ALDH18A1, VIPAS39, PCMT1, PCDH9, UBE2I, UPF1, EIF4A1, PPP2CA, FXR1, YWHAE, CAND1, NF1, PRMT1, CCT3, EIF2AK3, SF3B3, ARNT2, CLTC, CKB, DENND4A,
PPIA, MAP2K2, MTA2, SNRNP200, BAG2, ATP5F1B, PHB1, SLC25A11, CDK17, PCNA, NCOR1, TOP1, NFATC1, EPB41L3, CDC42EP1, BCL11A, DROSHA, CAMTA2, DOCK11, PFKFB2, EIF4E2, LPAR4, ATF7, MCM7, PHLDB2,
PSMB5, DDX3X, STK3, AMPD2, NFKBIA, CDK1, PRPF19, PDIA6, EHMT1, HNRNPLL, GIGYF2, SH3RF1, NEU1, PIK3C2A, VPS33B, PRKACA, ESR1, IRS4, NUP210, PLPP3, TARS1, PHGDH, DDX6, SPTLC2, OGT,
ETFA, DDX1, COPB1, SFPQ, BCOR, HSPA9, PA2G4, HSPA1B, PPP2R2A, PSMD1, PARP12, MAP1B, HELZ2, USP54, PKP2, IKZF1, DENND4C, PSMC6, SIK1, REST, HNRNPA3, GRIP1, RAPGEF6, C1QBP, USP9X,
PUM1, RANBP2, TNPO1, RPSA, RPL4, RUVBL1, TAB2, MAX, LDHA, WDR35, CCND1, TKT, ACTN4, KLC2, NOP2, PSMA5, GATA3, CCT4, PRDX4, REEP4, GIGYF1, DNAJA1, CCDC6, MCM6, RBBP7,
OLA1, IKZF3, ERCC5, ATP5F1A, STAM, PRKAA1, AHCY, SIK3, CAMK1, LRPPRC, MAP2K1, HADHA, KIAA0930, STRAP, KIF1B, HDAC7, ELF1, CCT7, NFKBIE, SF3A1, PPFIA1, TANC2, TBC1D22A, SPEN, MARS1,
CLASP1, RPL5, CACNA1A, HSP90AB1, LARP1, TSC2, FASN, RPL7A, SIK2, WNK4, LARS1, MCM4, TRIM32, HNRNPL, RPN2, SFN, NRIP1, BAD, VCP, FOXO3, KIF13B, KIAA1671, NPM1, SIN3A, RPL3,
HSP90B1, ADAR, TUBB, LMO7, CDK16, CKMT1A, ACLY, CAMKK1, RUNX3, CSE1L, RPS8, NKRF, PLEKHA5, EPHB6, TTC28, HNRNPD, RPS3A, YWHAQ, TFRC, DENND1A, EDC3, PHB2, MCM5, PRDX3, ANKRA2,
GARRE1, H3-3A, GATA2, SAMD4B, CAMK4, CRTC3, SHROOM3, YY1, SIPA1L3, NUDC, UBC, H1-2, POU2F3, XPOT, PTBP1, DDX47, DNAH9, UBA1, CS, MARK3, NCKIPSD, CAD, ARID1A, ARAF, RPN1,
TRAF3IP3, HDAC3, GCN1, NUP214, MED23, APPL1, UQCRC2, RAN, WNT16, SF3B2, TP53, GOT2, BAIAP2, SORBS1, ARHGEF2, NFKB2, SH3PXD2A, YWHAZ, BCL6, DHX15, AHRR, PRKD3, GRK2, AURKB, EP300,
NME1, GNB2, PARP8, PSMD11, MARK2, CEP170B, TBC1D1, HCFC1, PANX3, HSPA5, RALGPS2, MCM2, SMC1A, RBM25, HSF4, TBL1X, PKN1, ANKRD11, PCBP2, HGS, RBM14, PRKAA2, NR2E1, EIF3L, HDAC4,
PARP1, ATP2A2, VDAC2, SACK1B, ZNF443, GABARAP, OSBPL1A, RAB11FIP2, HNF1A, GAPVD1, PSMD6, R3HDM1, NCKAP1, SENP7, SLC25A6, MEF2C, PPFIBP1, EIF3F, DARS1, HSPD1, HIF1A, PAK4, SLC25A1, MCM3, ABLIM1,
SF1, SRSF1, RAB11FIP1, XPO1, MYCN, HAUS2, BUB1B, HSD17B10, PRPF39, YWHAG, RPS3, CTBP1, CCT6A, UTP6, MAST2, RPS11, DNAJB11, MARK1, RFXANK, DDB1, IARS1, PTPN14, KDM2A, DMTN, FLNA,
MAFF, ZBTB7B, LUZP1, XRCC6, EIF4A3, TBC1D5, NPEPPS, PKM, EEF1G, SMC3, RPL13, ARHGAP35, E2F3, GNG2, GCM1, MAP3K7, KPNB1, KLF4, NCOR2, GATA1, RAF1, PRPF8, ALDOA, WDR5, VDAC1,
TRIB3, USP7, ZFP36L2, SLC25A3, NELFA, RUNX2, HOXC11, PRKD2, RARS1, NUP153, MYEF2, NUP93, MTMR6, EPRS1, KMT2B, DDX17, CBL, TBC1D4, HSP90AA1, RICTOR, MTHFD1, PRKCD, ECH1, KLC4, EFTUD2,
DYRK1B, SFXN1, PSMC5, TP53BP2, HSPA4, GLUD1, PSMC4, XRCC5, TPD52L1, RUVBL2, DDOST, PRKAB1, EIF4ENIF1, CSMD1, BCORL1, PRKD1, EMD, PABPC1, LTA4H, LPAR2, CCT2, CCT5, CBX5, RBMX, DDX39B,
TBL1XR1, SORBS2, SMO, HDAC1, PPP2CB, IKZF2, JDP2, RBBP4
